mammary Paget's disease
Xenopus laevis, Alliance of Genome Resources disease annotations

A breast adenocarcinoma that has material basis in epidermal Paget cells, which are malignant glandular epithelial cells with abundant and clear cytoplasm, usually containing mucin, and pleomorphic and hyperchromatic nucleus.

Identifier: DOID:3443
Synonyms: mammary Paget disease; Paget's disease; Paget's Disease of Breast; Paget's Disease of the Breast; Paget's disease of the nipple; Paget's disease of the nipple and areola
Parent terms: is a ductal carcinoma in situ; is a breast adenocarcinoma; is a breast carcinoma in situ
Evidence codes: IEA electronic annotation

Associated genes (2):
- erbb2.L (erb-b2 receptor tyrosine kinase 2 L homeolog): implicated via orthology, IEA based on ERBB2 (Hsa)
- erbb2.S (erb-b2 receptor tyrosine kinase 2 S homeolog): implicated via orthology, IEA based on ERBB2 (Hsa)
